ZNF567
Homo sapiens, miEAA, miRTarBase mature

microRNAs (16):
hsa-miR-101-3p, hsa-miR-103b, hsa-miR-130b-3p, hsa-miR-19b-3p, hsa-miR-30b-5p, hsa-miR-3120-3p, hsa-miR-32-3p, hsa-miR-376a-3p, hsa-miR-376b-3p, hsa-miR-4282, hsa-miR-5579-3p, hsa-miR-652-3p, hsa-miR-6826-5p, hsa-miR-6884-3p, hsa-miR-7151-5p, hsa-miR-95-5p
